PCCL
Caenorhabditis elegans, WormBase anatomy annotations

Sensory neuron of postcloacal sensilla in male

Identifier: WBbt:0004404
Parent terms: is a PCC; part of cloacal ganglion; part of postcloacal sensillum left

Genes expressed here (2):
- unc-17 (Vesicular acetylcholine transporter unc-17): WBPaper00005027; WBPaper00049020
- cho-1 (High-affinity choline transporter 1): WBPaper00049020
